Gene set: KMS11 HAEMATOPOIETIC AND LYMPHOID TISSUE TenPx32
Species: Homo sapiens
Database: Enrichr library CCLE Proteomics 2020
Set type: proteins with high abundance in a cell line or tissue by mass spectrometry
Resource: https://portals.broadinstitute.org/ccle

Genes (922):
ABCB10, ABHD14A, ABHD5, ACBD4, ACO2, ACP6, ACTG1, ACTR5, ACTR6, ADAR, ADAT3, ADH6, ADI1, ADRM1, AFG2A, AFP, AFTPH, AGGF1, AGK, AGMAT, AKIP1, AKNA, AMBP, ANK3, ANKRD12,
ANKRD39, ANP32A, ANP32E, ANXA7, AP1AR, APLF, APOC3, APOH, APOL3, APOM, APRT, ARHGAP10, ARHGAP11A, ARHGAP30, ARID3B, ARID5A, ARNT, ASF1A, ASF1B, ASH2L, ASNSD1, ASPSCR1, ASXL2, ASXL3, ATAD3A,
ATF3, ATF5, ATP1B3, ATP23, ATP5F1A, ATP5F1B, ATP5F1D, ATP5ME, ATP5MG, ATP5PD, ATP6V0D2, ATXN2L, AUH, AUTS2, AXIN2, B4GALT3, BABAM1, BACC1, BACH1, BAHCC1, BANP, BAP18, BBC3, BBX, BCL2L11,
BCL3, BCL7B, BCL7C, BCL9, BCOR, BHLHE22, BHLHE41, BICRA, BICRAL, BIRC5, BLOC1S1, BLOC1S2, BOD1L1, BOLA1, BOLA2, BOLA3, BOP, BORCS5, BORCS8, BRCA1, BRD9, BST2, BUB3, BUD23, C11orf96,
C15orf40, C1orf21, C1orf35, C22orf39, CAAP1, CALCOCO1, CALM2, CAPZB, CASP3, CBLL1, CBX3, CBX4, CBX5, CCDC175, CCDC66, CCDC69, CCDC88B, CCDC90B, CCDC97, CCM2, CCND2, CD2BP2, CD320, CD48, CD55,
CD59, CD99L2, CDCA5, CDIP1, CDIPT, CDK11A, CDK11B, CDK5RAP2, CDKN2C, CDON, CDV3, CDYL, CEBPB, CECR2, CENPE, CENPF, CENPS, CENPT, CEP350, CEP68, CEP85, CETN3, CFAP100, CFAP298, CFAP410,
CFAP58, CHAMP1, CHCHD3, CHCHD4, CHD7, CHERP, CHMP4B, CHRDL2, CHTF18, CHURC1-FNTB, CIB1, CISD2, CKAP2, CKS1B, CLGN, CLIC2, CLPP, CLTB, CMC2, CNDP2, CNOT2, CNOT6L, CNPY2, COA7, COIL,
COL22A1, COL4A6, COL5A3, COMMD3, COQ4, CORO7, COX17, COX19, CPOX, CPQ, CPSF4, CPSF6, CRCP, CREG1, CRIP1, CRTC2, CRYBB1, CSNK2B, CTAGE1, CTAGE15, CTSO, CUTC, CWC25, CWC27, CXXC4,
CYCS, CYTH1, DAP3, DAZAP2, DBX1, DCAF8, DCAF8L2, DCTD, DDA1, DDIT3, DECR1, DEPTOR, DGCR8, DGKB, DHFR, DISP1, DMAC2, DNAJA3, DNAJB11, DNAJB9, DNAJC19, DNASE2, DNLZ, DPY30, DSCC1,
DTX3, DUSP23, DUT, E2F2, EAF1, EDEM3, EDF1, EEF2KMT, EID2, EIF1AX, EIF4E, EIF4E3, ELAC1, ELF1, ELK3, ELK4, ELL, ELL2, ELOB, ELOC, EME1, EMSY, ENY2, ERCC1, ERI1,
ERN1, ESCO2, ETFRF1, ETV3, EXOSC1, EXOSC3, EXOSC4, EXOSC5, EXOSC6, EXOSC8, EZH2, F5, FAM167A, FAM171A1, FAM174A, FAS, FBRS, FBXO5, FGD3, FGFR2, FGFR3, FHIT, FIGN, FIP1L1, FKBP5,
FLAD1, FLYWCH1, FMNL1, FNBP4, FNDC1, FOXK1, FOXO3, FOXP2, FREM1, FRG1, FYRD1, G3BP2, GABPA, GABPB2, GALM, GAS2, GATAD2B, GC, GEMIN8, GFER, GGT1, GLRX2, GMEB1, GMEB2, GOLPH3L,
GON4L, GPANK1, GPATCH1, GPATCH11, GPATCH4, GPKOW, GPRIN3, GPT2, GRSF1, GRWD1, GSPT1, GSTA2, GTF3C6, GTPBP3, GTSE1, GUCY1A1, GYG1, HABP2, HACE1, HAGH, HAPLN3, HAVCR1, HAX1, HBB, HBE1,
HBP1, HCCS, HDAC3, HDGF, HDHD2, HEMGN, HEMK1, HEPHL1, HERPUD1, HIBCH, HIKESHI, HINT2, HIVEP1, HIVEP2, HJURP, HLA-B, HLA-DQA1, HLA-DQB1, HMMR, HNF1B, HNRNPA1, HOXC11, HPN, HSCB, HSD17B10,
HSF1, HSPA13, HSPA14, HSPA8, HSPA9, HSPD1, HSPE1, HTATSF1, HYLS1, ICAM5, IDS, IFI27L2, IFI30, IGFLR1, IGKC, IKZF3, IKZF4, IL2RG, IL4I1, INCENP, ING2, ING3, INHBE, INIP, INO80E,
INSR, INTS6L, IRF2, IRF4, IRF5, ISCA1, ISCU, ISL2, ISY1, ITGB3BP, ITGB7, ITM2A, JCHAIN, JMY, JOSD2, JPH3, JSRP1, JUND, KANSL1, KANSL2, KCNAB2, KDM2A, KDM2B, KDM8, KIAA1328,
KIF11, KIF18B, KIF22, KIF2C, KIFC1, KLF13, KMT2B, KMT2E, KRABD3, KTI12, KXD1, LARP1B, LARP4B, LEMD3, LGMN, LIMD1, LIN37, LIN52, LIN54, LRRC15, LRRC7, LSM2, LSM5, LSM6, LSM7,
LTF, LTV1, LUC7L2, LY75, LY96, LYSMD3, MAF, MAF1, MAFG, MAGED4, MAGOHB, MASTL, MBD1, MBD2, MBD4, MBD6, MBNL1, MBNL3, MDC1, MEAF6, MECR, MED25, MED4, MED9, MEF2A,
MEF2D, METAP1, METTL1, METTL14, MGAT3, MIA2, MICOS10, MIEN1, MIER1, MIER2, MINDY4, MIS18A, MIX23, MKRN3, MKS1, MLLT1, MLLT10, MMP10, MMP11, MND1, MNX1, MPHOSPH10, MPHOSPH6, MRPL1, MRPL12,
MRPL53, MRPS28, MSL1, MSL2, MSRA, MSRB2, MTERF1, MTERF3, MTF1, MTHFD2, MTMR2, MYBL2, MYCBP, MYDGF, MYG1, MYH1, MYH6, MYO3B, MZB1, NAA10, NAA38, NABP2, NADK, NAGPA, NAP1L4,
NAPEPLD, NAXE, NCOA2, NDN, NDUFAB1, NDUFAF2, NDUFAF3, NDUFAF4, NDUFS8, NECAP2, NEK2, NELFE, NFATC2, NFATC2IP, NFIL3, NFKB1, NFKB2, NFKBIA, NFKBIB, NFS1, NFYC, NGRN, NHERF1, NHP2, NIBAN3,
NIT1, NKD2, NME2, NMRK1, NOP10, NPL, NR2C1, NR3C1, NRF1, NSD2, NSL1, NSMCE2, NSMCE3, NSMCE4A, NSUN2, NSUN3, NTRK2, NUDT11, NUDT2, NUDT8, NUP35, NUP42, NUP43, NUP62, NUP98,
NUSAP1, NXT1, OGN, OIP5, OLAH, ONECUT2, OS9, OSTF1, OXR1, OXSM, P4HB, PA2G4, PAF1, PAGR1, PAIP2, PALS2, PAOX, PAPSS1, PAWR, PBK, PBXIP1, PCF11, PCGF5, PCMTD1, PCYT1A,
PDCD5, PDCL, PDE8B, PDF, PDLIM3, PEX14, PEX19, PHC3, PHF10, PHF20, PHF5A, PHOSPHO1, PIDD1, PINX1, PITPNC1, PLAGL2, PLEKHG4, PLEKHM3, PLIN2, PLK4, PMF1-BGLAP, PMPCB, PMVK, PNPT1, POLE4,
POLH, POLR1F, POLR1H, POLR2C, POLR2D, POLR2G, POLR2H, POLR2J, POLR3D, POLR3H, POLR3K, POU2AF1, POU2F1, PPA2, PPID, PPIE, PPIH, PPM1D, PPM1L, PPOX, PPP1R10, PPP1R12A, PPP1R2, PPP1R35, PPP1R3A,
PPP2R3C, PQBP1, PRCC, PRDM1, PRG4, PRKCSH, PRKD3, PRKG2, PRMT2IP, PROSER3, PRPF18, PRPF4, PRPF40A, PRR12, PRR14, PSMA5, PSMB10, PSMC3IP, PSMD4, PTGES3, PTMA, PTRH1, PYCR2, QPCT, RAB28,
RABGAP1L, RAD18, RAD21, RAE1, RASA4, RASAL3, RASSF4, RASSF5, RAVER1, RBBP7, RBBP8, RBFA, RBM10, RBM11, RBM14, RBM17, RBM33, RBM42, RBM5, RBM8A, RCOR3, RELB, REPS2, REST, REX1BD,
RFESD, RFXANK, RIF1, RIMS3, RING1, RINL, RIOX2, RLIM, RMI2, RNASE6, RNASEH1, RNF113A, RNF115, RNPC3, RPA3, RPIA, RPLP1, RPRD2, RPUSD1, RRP15, RTCB, RTF2, RUNX2, RUNX3, RWDD4,
S100A11, S100PBP, SAMD1, SAMD12, SAP18, SAP30BP, SART1, SCAF1, SCML2, SCNM1, SCNN1G, SCPEP1, SCUBE3, SDE2, SDF2L1, SDHAF2, SDHAF4, SDHB, SDHD, SEC11C, SEC13, SEC16A, SELENOH, SELENOK, SENP1,
SENP2, SEPHS1, SF3A1, SF3A2, SF3B2, SF3B4, SF3B5, SFPQ, SGSM2, SH3GL3, SHC1, SHMT2, SIRT6, SIVA1, SKA1, SKA2, SKA3, SKIC8, SLC38A9, SLC4A1AP, SLC9A3, SLIRP, SLIT1, SLX9, SMAD1,
SMAD4, SMARCC2, SMARCE1, SMIM19, SMUG1, SMYD4, SNAPC2, SNAPC5, SNAPIN, SNRNP40, SNRPA1, SNRPF, SNRPG, SNU13, SOD1, SP1, SPAG16, SPCS3, SPRR1A, SPRYD3, SRF, SRGN, SRSF10, SS18, SS18L2,
SSBP1, SSBP2, SSU72, ST14, STAU2, STBD1, STEEP1, STK3, STK36, STK4, STOML2, STRA13, SUB1, SUGP1, SULT1C4, SUMF2, SUV39H1, SYNGR2, TAF10, TAF12, TAF13, TAF15, TAF9, TAPBPL, TBC1D8B,
TBL1X, TBL1XR1, TCERG1, TDRKH, TERF2IP, TFDP1, TFPT, THAP1, THEMIS, THOC3, THOC6, THOC7, TIFA, TIMCC, TIMM44, TK1, TLE3, TLE5, TNRC6C, TOMM22, TOMM40, TOMM6, TOMM7, TOPBP1, TOR1AIP1,
TOR2A, TOR3A, TOX2, TOX4, TPM3, TPPP, TPX2, TRAF3IP3, TRAPPC2L, TRAPPC6A, TRIM72, TRMT112, TRMT61B, TROAP, TSC22D3, TSEN15, TSFM, TSLIG1, TSTD1, TUFM, TUFT1, TXN2, TXNDC12, TXNDC5, TXNL1,
UBA5, UBAP2L, UBE2A, UBE2G2, UBE2Q1, UBE3B, UBN1, UBN2, UBQLN3, UBQLN4, UCHL5, UCK2, UFC1, UNKL, UQCC2, UQCC4, UQCRB, UQCRH, URM1, USF1, USP16, UTP14A, VPS37B, VPS4B, VPS72,
VRK3, WAC, WDR25, WDR53, WDR74, WDR76, WDR83, WNK3, WNT11, WSB1, WTAP, XIRP1, XRCC1, YY1, YY1AP1, ZBED3, ZBTB25, ZBTB38, ZBTB43, ZBTB7B, ZBTB8A, ZC3H11A, ZC3H4, ZCCHC8, ZDBF2,
ZFP90, ZNF106, ZNF142, ZNF143, ZNF217, ZNF275, ZNF296, ZNF367, ZNF428, ZNF444, ZNF467, ZNF552, ZNF568, ZNF670, ZNF691, ZNF7, ZNF740, ZNF830, ZNRF2, ZSCAN5A, ZUP1, ZWINT
